GO term: RNA polymerase II general transcription initiation factor binding
Species: Gallus gallus
Database: Gene Ontology annotations
Description: Binding to a basal RNA polymerase II transcription factor, any of the factors involved in formation of the preinitiation complex (PIC) by RNA polymerase II and defined as a basal or general transcription factor.
Identifier: GO:0001091
Synonyms: RNA polymerase II basal transcription factor binding
Parent terms: is a RNA polymerase II complex binding; is a general transcription initiation factor binding
Child terms with annotated genes: TFIIB-class transcription factor binding (3); TFIID-class transcription factor complex binding (4); TFIIF-class transcription factor complex binding (1); TFIIH-class transcription factor complex binding (2)
Aspect: molecular function
Evidence codes: IEA electronic annotation

Genes annotated directly (2):
- TBP (TATA-box binding protein): enables, IEA
- AR (androgen receptor): enables, IEA

Further genes annotated to more specific terms (9):
NOP58, HNRNPU, CTDP1, AHR1A, ESR1, ZNHIT6, ERCC4, TAF7, A0A8V0YCN1
